Gene set: Down Syndrome Critical Region
Species: Homo sapiens
Database: Harmonizome dataset DisGeNET Gene-Disease Associations
Link: https://www.disgenet.org/browser/0/1/0/C1860787
Set type: disease
Association: gene-disease associations curated from genetic association studies
Measurement: genetic association by data aggregation from genome-wide association and other genetic association studies

Genes (54):
- MAP3K8 (mitogen-activated protein kinase kinase kinase 8)
- HLCS (holocarboxylase synthetase)
- DOP1B (DOP1 leucine zipper like protein B)
- SSTR4 (somatostatin receptor 4)
- ERVH48-1 (endogenous retrovirus group 48 member 1, envelope)
- COL18A1 (collagen type XVIII alpha 1 chain)
- KCNE2 (potassium voltage-gated channel subfamily E regulatory subunit 2)
- DSCAM (DS cell adhesion molecule)
- NSD2 (nuclear receptor binding SET domain protein 2)
- ETS2 (ETS proto-oncogene 2, transcription factor)
- CXCL12 (C-X-C motif chemokine ligand 12)
- CHAF1B (chromatin assembly factor 1 subunit B)
- SULT1E1 (sulfotransferase family 1E member 1)
- PDE10A (phosphodiesterase 10A)
- GPR42 (G protein-coupled receptor 42)
- CXCR6 (C-X-C motif chemokine receptor 6)
- VEGFA (vascular endothelial growth factor A)
- BACE1 (beta-secretase 1)
- C21orf91 (chromosome 21 open reading frame 91)
- CBR1 (carbonyl reductase 1)
- RUNX1 (RUNX family transcription factor 1)
- APP (amyloid beta precursor protein)
- RCAN1 (regulator of calcineurin 1)
- ADRA1A (adrenoceptor alpha 1A)
- RIPPLY3 (ripply transcriptional repressor 3)
- NFATC1 (nuclear factor of activated T cells 1)
- EDNRA (endothelin receptor type A)
- DYRK1A (dual specificity tyrosine phosphorylation regulated kinase 1A)
- BACE2 (beta-secretase 2)
- TNF (tumor necrosis factor)
- GAPDH (glyceraldehyde-3-phosphate dehydrogenase)
- TTC3 (tetratricopeptide repeat domain 3)
- KCNJ6 (potassium inwardly rectifying channel subfamily J member 6)
- ACKR3 (atypical chemokine receptor 3)
- DICER1 (dicer 1, ribonuclease III)
- CCR6 (C-C motif chemokine receptor 6)
- BRWD1 (bromodomain and WD repeat domain containing 1)
- FMR1 (fragile X messenger ribonucleoprotein 1)
- HMGN1 (high mobility group nucleosome binding domain 1)
- KISS1 (KiSS-1 metastasis suppressor)
- CYFIP1 (cytoplasmic FMR1 interacting protein 1)
- PACC1 (proton activated chloride channel 1)
- ADRA2B (adrenoceptor alpha 2B)
- TNFRSF10D (TNF receptor superfamily member 10d)
- SIM2 (SIM bHLH transcription factor 2)
- PIGP (phosphatidylinositol glycan anchor biosynthesis class P)
- FAM3B (FAM3 metabolism regulating signaling molecule B)
- TNFRSF10C (TNF receptor superfamily member 10c)
- CIT (citron rho-interacting serine/threonine kinase)
- RCAN2 (regulator of calcineurin 2)
- MAPT (microtubule associated protein tau)
- LPAR2 (lysophosphatidic acid receptor 2)
- BRS3 (bombesin receptor subtype 3)
- ERG (ETS transcription factor ERG)
